mitochondrial respiratory chain complex III
Homo sapiens, miEAA, miRPathDB GO Cellular component mature

microRNAs (2):
- hsa-miR-23b-3p
- hsa-miR-1301-3p
